Organism: Rattus norvegicus
Source: Gene Ontology annotations
Aspect: biological process
Evidence codes: IDA direct assay; IMP mutant phenotype

Genes annotated directly (2):
- Ephx2 (epoxide hydrolase 2): involved in, IMP PMID:16962614
- Camp (cathelicidin antimicrobial peptide): involved in, IDA PMID:26527065

GO term: prostaglandin production involved in inflammatory response
The synthesis or release of any prostaglandin following a stimulus as part of an inflammatory response, resulting in an increase in its intracellular or extracellular levels.
Identifier: GO:0002539
Parent terms: is a arachidonate metabolite production involved in inflammatory response
